Sudden infant death-dysgenesis of the testes syndrome
Homo sapiens, Orphanet rare diseases and associated genes

Sudden infant death with dysgenesis of the testes (SIDDT) syndrome is a lethal condition in infants with dysgenesis of testes.

Identifier: ORPHA:168593
Parent terms: is a Syndrome with 46,XY difference of sex development; is a Rare genetic respiratory disease; is a Rare pulmonary disease

Associated genes (1):
- TSPYL1 (TSPY like 1): disease-causing germline mutation(s) (loss of function), PMID:15273283
